GO term: vitamin E metabolic process
Species: Gallus gallus
Database: Gene Ontology annotations
Description: The chemical reactions and pathways involving vitamin E, tocopherol, which includes a series of eight structurally similar compounds. Alpha-tocopherol is the most active form in humans and is a powerful biological antioxidant.
Identifier: GO:0042360
Synonyms: tocopherol metabolic process; tocopherol metabolism; vitamin E metabolism
Parent terms: is a metabolic process
Aspect: biological process
Evidence codes: IBA biological aspect of ancestor; IEA electronic annotation

Genes annotated directly (2):
- NQO1 (NAD(P)H quinone dehydrogenase 1): involved in, IEA
- TTPA (alpha tocopherol transfer protein): involved in, IBA
